# supramolecular fiber organization

Organism: Schizosaccharomyces pombe
Source: Gene Ontology annotations
Aspect: biological process
Evidence codes: IEA electronic annotation

A process that is carried out at the cellular level which results in the assembly, arrangement of constituent parts, or disassembly of a supramolecular fiber, a polymer consisting of an indefinite number of protein or protein complex subunits that have polymerised to form a fiber-shaped structure.

Genes annotated directly (3):
- alp14 (microtubule polymerase alp14): involved in, IEA
- dis1 (TOG/XMAP215 microtubule plus end tracking polymerase Dis1): involved in, IEA
- nda3 (beta-1 tubulin): involved in, IEA

Further genes annotated to more specific terms (69):
aim21, ppk30, ask1, arc1, mzt1, myo1, stg1, cdc42, alp7, cap1, wsp1, ppk38, bzz1, mto1, rho2, arp2, adf1, dhc1, rsp1, hob3, lsb5, klp5, end3, gtb1, atb2,
alp4, rng9, arc5, myo52, tip1, dip1, lsb4, rng2, rax2, myo51, aip1, arc4, rho5, rho4, alp16, shk1, klp2, dam1, mcp1, peg1, crn1, alp11, bud6, gfh1, cdc3,
fim1, ain1, ppk29, end4, rho1, alp6, cdc8, ent1, cdc12, klp6, arc2, arc3, arp3, mod21, vrp1, for3, rho3, twf1, rng8

Identifier: GO:0097435
Parent terms: is a cellular component organization
Child terms with annotated genes: actin filament organization (48); microtubule depolymerization (6); cytoplasmic microtubule organization (17); microtubule polymerization (11)
